Set: GOBP_CGAS_STING_SIGNALING_PATHWAY
Species: Mus musculus
Database: MSigDB 2026.2.Mm, GO biological process
Description: cGAS/STING signaling pathway
Exact source: GO:0140896

Members (49):
Aars2 Akt1 Armh3 Aurkb Banf1 Btk Cgas Cul5 Ddx41 Egfr Enpp3 Herc6 Igtp Irgm1 Irgm2 Kat2a Kat5 Lyplal1 Map3k7 Marchf5 Mul1 Myo1f Parp1 Pcbp2 Peli2
Pikfyve Ppp6c Prkdc Prmt5 Rictor Rnf185 Rnf39 Rnf7 Slc19a1 Smpdl3a Spsb3 Steep1 Sting1 Syk Tab1 Tbk1 Trex1 Trim10 Trim30a Trim56 Trim69 Usp18 Zdhhc18 Zdhhc9
